activation of plasma proteins involved in acute inflammatory response (GO:0002541)
Mus musculus, miEAA, GO Annotations indirect mature

microRNAs (6):
- mmu-miR-149-5p
- mmu-miR-590-3p
- mmu-miR-223-3p
- mmu-miR-17-5p
- mmu-miR-539-3p
- mmu-miR-381-3p
